SKIN
Homo sapiens, Enrichr library TISSUES Curated 2025

Set type: genes or proteins expressed in a tissue or cell type
Resource: https://tissues.jensenlab.org/Search

Genes (1830):
A2M, AAMP, AAR2, AATF, ABCA1, ABCB5, ABCF3, ABHD12B, ABHD14B, ABHD17A, ABHD17B, ABHD5, ABHD6, ACAD10, ACAD8, ACOT11, ACP5, ACSBG1, ACSF2, ACSM3, ACSM6, ACSS2, ACTG1, ACTL6A, ACTN1,
ACTR3B, ACY1, ADAMTS2, ADAT3, ADCK1, ADIPOR1, ADPRS, AFAP1L1, AFF4, AGBL5, AGER, AGPAT1, AGPAT2, AGPAT3, AHCY, AHCYL1, AHNAK2, AIG1, AK1, AKR1C1, AKR7A2, AKTIP, ALDH16A1, ALDH3A2, ALDH6A1,
ALG11, ALG12, ALG8, ALKBH2, ALOX12, ALOX12B, ALOX15B, AMDHD2, AMOTL1, AMPD3, ANAPC11, ANAPC7, ANGPTL4, ANGPTL7, ANKIB1, ANKLE2, ANKRD1, ANKRD13B, ANKRD46, ANKS6, ANXA2, ANXA5, AP1S2, AP2M1, AP3M1,
AP3S2, AP4B1, AP5M1, APEX1, APOBEC3A_B, APOBEC3B, APOBEC3G, APOD, APOO, APPBP2, ARF3, ARF4, ARF5, ARF6, ARHGAP28, ARHGDIA, ARHGEF11, ARHGEF5, ARL14, ARL14EP, ARL3, ARL6IP4, ARL6IP5, ARMC5, ARMC6,
ARMC7, ARMC9, ARMCX2, ARMCX3, ARPC1B, ARPC2, ARPC3, ARPC5, ARTN, ASAH1, ASB9, ASCC2, ASCC3, ASCL4, ASH2L, ASPRV1, ASPSCR1, ASRGL1, ASTE1, ATAD3A, ATG2A, ATG2B, ATIC, ATOSA, ATP10A,
ATP12A, ATP1A4, ATP2C1, ATP5F1E, ATP6V0C, ATPAF1, ATXN2L, AUP1, AWAT1, AWAT2, B2M, B3GAT3, B4GALT7, B9D1, BACE2, BAX, BBS10, BBX, BCAT2, BCDIN3D, BCHE, BCL2A1, BCL2L13, BDH2, BDKRB1,
BGN, BHLHE40, BICD1, BICD2, BID, BIN3, BIRC7, BLTP1, BMAL1, BMP1, BMPR2, BMS1, BMX, BNC1, BNIP3L, BOD1L1, BORCS6, BPIFC, BPNT2, BRAT1, BRD7, BRD8, BRF1, BTG1, BTN3A2,
BTN3A3, BUD23, C1D, C1QTNF1, C1R, CACYBP, CADPS, CADPS2, CALCOCO2, CALD1, CALML3, CALML5, CALR, CALU, CAMTA1, CANT1, CANX, CAPN10, CAPN2, CAPN3, CAPNS1, CARD19, CARM1, CARMIL2, CASC3,
CASP14, CASP2, CASP7, CAVIN3, CBR1, CBY1, CC2D1B, CCAR1, CCDC50, CCDC77, CCDC80, CCDC85B, CCDC86, CCDC9, CCL13, CCL27, CCN3, CCNDBP1, CCNE2, CCNI, CCPG1, CCT7, CCZ1B, CD34, CD44,
CD63, CD68, CD99, CDC16, CDC20, CDC25C, CDC26, CDC42EP4, CDC42SE1, CDCA2, CDCA4, CDCP1, CDH15, CDK1, CDK11A, CDK2AP1, CDKN2A, CDKN2B, CDSN, CEACAM1, CEBPB, CELA1, CEMIP, CENPX, CEP104,
CEP164, CEP70, CEP97, CERS2, CES2, CFLAR, CGGBP1, CHAMP1, CHCHD1, CHCHD3, CHCHD5, CHD1L, CHD4, CHD7, CHIC2, CHMP2A, CHPF, CHRFAM7A, CHRM5, CHRNA3, CHRNA6, CHST12, CIAO1, CIAPIN1, CIB2,
CINP, CISH, CITED1, CLASRP, CLCC1, CLCN7, CLDN14, CLDN2, CLDN20, CLINT1, CLIP3, CLSPN, CLYBL, CMA1, CMC1, CNDP1, CNFN, CNOT10, CNOT12, CNOT2, CNPY2, CNTROB, COA1, COG4, COG6,
COL11A2, COL19A1, COL1A1, COL1A2, COL27A1, COL3A1, COL4A2, COL5A2, COL6A5, COL7A1, COL9A3, COMMD1, COMMD5, COMMD9, COMT, COPE, COPG1, COPS7A, COPS8, COQ10A, COQ3, COQ5, COQ9, CORO1A, CORO2A,
COX15, COX16, COX5B, COX7B2, CPED1, CPLANE2, CPNE3, CPQ, CPT2, CREB3L2, CREB3L4, CREBL2, CRKL, CROT, CRYBG3, CSRNP1, CST1, CSTA, CSTF3, CTNNB1, CTNNBL1, CTSA, CTSG, CTSK, CTTNBP2NL,
CTU2, CUEDC1, CUL2, CUL3, CUTC, CWF19L1, CXCL1, CXCL10, CXCL11, CXCL8, CXCL9, CXXC1, CXXC5, CYB5D2, CYBRD1, CYP2J2, CYP39A1, CYSTM1, CYTH1, DACT3, DAD1, DBT, DCAF1, DCAF10, DCAF15,
DCAF8, DCD, DCTN2, DCTN6, DCUN1D1, DDA1, DDB1, DDB2, DDR1, DDR2, DDX11, DDX17, DDX19B, DDX27, DDX3X, DDX41, DDX50, DDX56, DDX6, DEF8, DEFB1, DEFB103A, DEFB103B, DEFB4A, DEFB4B,
DENND5A, DERA, DESI2, DGAT1, DHODH, DHRS1, DHRS2, DHRS7, DHRS9, DHX57, DMAP1, DMKN, DNAAF10, DNAJA2, DNAJB5, DNAJB6, DNAJC14, DNAJC15, DNAJC16, DNAJC21, DNAJC5, DNAJC7, DNAL4, DNASE1L2, DNMT3A,
DNTTIP2, DOCK10, DOCK5, DPH3, DPH6, DPH7, DPP9, DPYD, DRAM1, DROSHA, DSC3, DSCAM, DSG1, DSG4, DSN1, DSPP, DST, DSTYK, DTD1, DTWD1, DTWD2, DUSP4, DUSP6, DUSP8, DYNC1I2,
DYRK2, DZANK1, DZIP3, E2F1, E2F8, EBNA1BP2, ECHDC1, ECI2, ECM1, EDAR, EDARADD, EDC4, EDEM1, EDEM2, EDNRB, EEF1B2, EEF1D, EFCAB7, EFEMP1, EFNB1, EFR3A, EGFL8, EIF1AD, EIF2AK1, EIF3A,
EIF3D, EIF3K, EIF4A3, ELOC, ELOVL3, ELOVL5, ELP5, ELP6, EMC9, ENAH, ENGASE, ENHO, ENO1, ENPP1, ENTPD2, ENTPD3, ENTPD6, ENTR1, EPHX1, EPN3, EPS8L1, ERAP2, ERBB3, ERBIN, ERC2,
ERGIC3, ERLN, ETV5, EVPL, EWSR1, EXD3, EXO1, EXOC1, EXOSC10, EXOSC3, EXOSC4, EXTL1, EZHIP, FAAP24, FABP5, FAHD2A, FAM120C, FAM13B, FAM193B, FAM76B, FANCF, FANCI, FARP1, FASTK, FASTKD5,
FAXC, FAXDC2, FBXL18, FBXL3, FBXL6, FBXO33, FBXO9, FBXW5, FCGR2B, FCRLA, FCRLB, FGF11, FGF13, FGFR3, FGGY, FHIP1A, FIGNL1, FJX1, FKBP3, FLAD1, FLCN, FLG2, FLNB, FLOT2, FMO4,
FNDC3B, FOSL1, FOXE1, FOXM1, FOXP4, FRMD5, FRMD6, FTL, FTSJ3, FUCA1, FXR2, FYCO1, FZD9, G6PC3, GADD45GIP1, GALC, GALE, GALM, GALNT10, GALT, GAS7, GATAD2A, GBA1, GBP2, GCAT,
GCC1, GCFC2, GCN1, GCNT2, GDI1, GDPD2, GFER, GFM2, GFOD1, GFOD2, GFUS, GGCT, GGH, GHITM, GINS1, GINS3, GIT2, GJB1, GJB3, GJB4, GJB6, GKAP1, GLMP, GLRX, GLRX3,
GLRX5, GLTP, GLYCTK, GNB2, GNG2, GNG7, GNL1, GNPDA1, GON4L, GPAA1, GPATCH3, GPATCH8, GPC4, GPR137B, GPR143, GPRC5D, GRB14, GRB2, GREB1, GRID2, GSDMC, GTF2E2, GTF2H2, GTF2H2C, GTF2H4,
GTF3C5, GTF3C6, GTPBP10, GTPBP8, GYG1, GYG2, GYS1, HAGHL, HAUS6, HAX1, HDAC3, HDHD3, HEATR3, HEMK2, HENMT1, HERC3, HERPUD1, HEXB, HGS, HIGD1A, HIGD2A, HIRIP3, HMG20B, HMGB2, HNRNPA0,
HNRNPA1L2, HNRNPAB, HNRNPDL, HNRNPH1, HNRNPH3, HNRNPL, HNRNPU, HOXA1, HPS6, HR, HRH2, HRNR, HSD17B14, HSD17B7, HSD3B1, HSP90AB1, HSP90B1, HSPA1A, HSPA1B, HSPA4, HSPA6, HSPA8, HSPB1, HSPB6, HSPD1,
HSPG2, HTATIP2, HTR2B, IARS2, IBTK, ID1, ID3, IDH2, IDH3G, IDI1, IDS, IER3, IFFO1, IFI30, IFI35, IFI6, IFIT3, IFNGR2, IFT38, IGF1R, IGFBP1, IGFBP3, IKBIP, IKBKG, IL15,
IL17RE, IL1B, IL1RAP, IL20RB, IL23R, IL36G, IL36RN, IL38, IMPA2, ING5, INKA1, INPP4B, INPP5F, INSIG1, INSR, INTS1, INTS3, INTS7, IP6K2, IPO4, IQCN, IRF2, IRF4, ISM1, ITFG1,
ITGA6, ITGB1, ITGB3, ITGB6, ITPKB, IVL, JMJD6, JOSD1, JPT2, JTB, KAT2A, KCNN2, KCNS3, KCTD1, KDELR1, KDELR2, KDM1A, KEAP1, KEL, KHDRBS3, KIAA0586, KISS1, KLC4, KLF15, KLF2,
KLHL7, KLK13, KLK5, KLK6, KMT2B, KRABD2, KRT1, KRT10, KRT14, KRT16, KRT19, KRT2, KRT31, KRT32, KRT33A, KRT33B, KRT34, KRT35, KRT38, KRT39, KRT40, KRT6A, KRT6B, KRT6C, KRT7,
KRT71, KRT73, KRT74, KRT75, KRT79, KRT80, KRT81, KRT83, KRT84, KRTAP1-1, KRTAP1-3, KRTAP1-5, KRTAP10-1, KRTAP10-10, KRTAP10-11, KRTAP10-12, KRTAP10-2, KRTAP10-3, KRTAP10-4, KRTAP10-5, KRTAP10-6, KRTAP10-7, KRTAP10-8, KRTAP11-1, KRTAP12-1,
KRTAP12-2, KRTAP12-3, KRTAP12-4, KRTAP13-1, KRTAP13-2, KRTAP13-4, KRTAP15-1, KRTAP17-1, KRTAP19-1, KRTAP19-2, KRTAP19-3, KRTAP19-4, KRTAP19-5, KRTAP19-6, KRTAP19-7, KRTAP19-8, KRTAP2-2, KRTAP2-3, KRTAP20-1, KRTAP20-2, KRTAP20-3, KRTAP20-4, KRTAP21-1, KRTAP21-2, KRTAP22-1,
KRTAP22-2, KRTAP24-1, KRTAP25-1, KRTAP26-1, KRTAP27-1, KRTAP3-1, KRTAP3-2, KRTAP3-3, KRTAP4-1, KRTAP4-11, KRTAP4-12, KRTAP4-2, KRTAP4-3, KRTAP4-4, KRTAP4-5, KRTAP4-6, KRTAP4-8, KRTAP4-9, KRTAP5-1, KRTAP5-10, KRTAP5-11, KRTAP5-2, KRTAP5-3, KRTAP5-4, KRTAP5-7,
KRTAP6-1, KRTAP6-3, KRTAP7-1, KRTAP8-1, KRTAP9-2, KRTAP9-3, KRTAP9-4, KRTAP9-8, KRTAP9-9, KRTCAP2, KRTCAP3, KTI12, L3HYPDH, LAD1, LAMA4, LAMB3, LAMC2, LAMTOR1, LAMTOR4, LASP1, LBR, LCE2B, LCE3D, LCE6A, LCMT2,
LDAF1, LEF1, LENG1, LETM1, LGALS1, LGALS3, LGALS4, LGALS7B, LGALS8, LIAS, LIPK, LIPM, LIPN, LITAF, LMF2, LMNA, LOC100996750, LOX, LOXL1, LOXL2, LRCH4, LRP11, LRRC57, LRRFIP2, LRRN4CL,
LRSAM1, LSG1, LTV1, LUC7L2, LXN, LY6G6C, LYPD3, MAD2L2, MAFF, MAGEA1, MAGEA10, MAGEA11, MAGEA12, MAGEA2, MAGEA2B, MAGEA3, MAGEA4, MAGEA6, MAGEA8, MAGEB1, MAGED1, MAGI1, MAN2B1, MAN2C1, MANEAL,
MAP2K2, MAP3K6, MAPK9, MAPKAPK2, MAPKAPK3, MARCHF2, MARCHF7, MAT2B, MATCAP1, MATR3, MC1R, MC2R, MCFD2, MCM8, MCRIP2, MED17, MED22, MELK, MELTF, MEOX2, MESD, MFAP1, MFGE8, MFSD12, MGAT5B,
MIA, MICOS10-NBL1, MICU1, MIDEAS, MIEF2, MIIP, MITF, MKRN1, MKRN2, MLANA, MLEC, MLLT6, MLPH, MLST8, MMACHC, MMP14, MOAP1, MOB3A, MORF4L1, MOV10, MOXD1, MPG, MPV17, MPV17L2, MREG,
MRGBP, MRM1, MRM3, MRPL1, MRPL10, MRPL37, MRPL40, MRPL43, MRPL50, MRPL53, MRPL54, MRPS15, MRPS2, MRPS26, MRPS31, MRPS34, MSANTD4, MSH5, MSI2, MSRB1, MST1R, MTAP, MTDH, MTG1, MTIF3,
MTRF1L, MTSS2, MTUS1, MTX3, MUL1, MVK, MXRA7, MYDGF, MYH7B, MYL10, MYL12A, MYL12B, MYO10, MYO18A, MYO1B, MYO5A, MYSM1, MZF1, NAA11, NAB2, NABP2, NACC1, NACC2, NAGK, NAGLU,
NAMPT, NAV1, NAV2, NBPF15, NCAPG, NCAPH2, NCKAP5L, NCKIPSD, NDN, NDOR1, NDUFA13, NDUFAB1, NDUFB10, NDUFB5, NDUFB6, NDUFC1, NDUFS3, NDUFS6, NEDD4L, NEIL3, NEK2, NELFCD, NELFE, NF2, NHEJ1,
NIF3L1, NINJ1, NIP7, NKRF, NME4, NMRAL1, NMT1, NMT2, NOL4L, NOL6, NOL9, NONO, NOP16, NOP58, NPM2, NPM3, NPPC, NPRL2, NPTN, NR1H2, NR4A1, NR4A2, NRBF2, NREP, NRIP1,
NSMCE4A, NT5DC1, NT5DC3, NTAN1, NTM, NTMT1, NTPCR, NUDC, NUP133, NUP160, NUP205, NUP35, NUP62, NUP93, NXF2, NXF2B, OCA2, OGA, OGFOD3, OGFR, OPTN, OSBPL10, OSBPL11, OSER1, OTUB1,
OTUD5, OVCA2, OXER1, P2RX7, P4HB, PA2G4, PABIR2, PABPC4, PABPN1, PACSIN2, PACSIN3, PADI1, PADI2, PADI3, PAIP1, PAM16, PAN3, PARG, PARP10, PARVB, PATJ, PAX3, PCBP1, PCCB, PCDHB16,
PCDHGC3, PCMT1, PCMTD1, PDCD10, PDCD4, PDIA3, PDK2, PDK3, PDLIM3, PDLIM5, PDPK1, PDZRN3, PEA15, PEF1, PELO, PEMT, PEPD, PERP, PEX3, PFDN2, PGAM4, PGAP6, PGK1, PGM1, PHACTR4,
PHAX, PHB2, PHF10, PHF12, PHF19, PHIP, PHLDA2, PHLDA3, PHTF1, PI3, PI4K2A, PI4K2B, PIAS4, PICK1, PIGT, PIGZ, PIH1D1, PIKFYVE, PITPNB, PITPNC1, PITRM1, PKP1, PLA1A, PLAAT4, PLAT,
PLAUR, PLB1, PLCH2, PLCXD1, PLD2, PLEKHB1, PLEKHB2, PLEKHG4, PLEKHG5, PLEKHO2, PLK2, PLOD1, PLOD2, PLS3, PM20D1, PMVK, PNISR, PNN, PNPLA3, PNPLA5, PNPT1, PNRC1, POLE4, POLG2, POLH,
POLR1G, POLR1H, POLR2B, POLR2D, POM121, PON2, POT1, POTEF, POU2F1, PPAN-P2RY11, PPFIBP1, PPHLN1, PPIB, PPL, PPM1D, PPM1G, PPME1, PPP1R14B, PPP1R14C, PPP1R2, PPP1R3B, PPP3CA, PPP6R1, PPP6R2, PPT2,
PRAME, PRDX2, PRELID1, PRG2, PRIM2, PRKCD, PRMT5, PRMT9, PRPF3, PRPF38B, PRPF40B, PRR7, PRRC2C, PRRT1, PRSS27, PRSS33, PSAPL1, PSEN1, PSMA5, PSMA6, PSMB2, PSMB3, PSMB4, PSMB5, PSMB8,
PSMC4, PSMD2, PSMD3, PSMD5, PSMD7, PSMD8, PSME1, PSORS1C2, PSPC1, PSRC1, PTAR1, PTBP1, PTK2, PTK6, PTMA, PTPDC1, PTPN23, PTPRA, PUSL1, PXDC1, PYCR2, PYGB, PYGL, QKI, QRICH1,
R3HDM4, RAB11FIP5, RAB18, RAB23, RAB24, RAB25, RAB27A, RAB27B, RAB2A, RAB2B, RAB30, RAB31, RAB38, RAB4A, RAB5B, RAB5IF, RAB6B, RAB8A, RABL3, RACK1, RAD51D, RADIL, RAI1, RAI14, RALGAPA1,
RAMAC, RAN, RAP1A, RAPGEF1, RARRES1, RARRES2, RASSF3, RASSF4, RBBP4, RBBP9, RBM28, RBM4, RBMS2, RCAN1, RDH16, REEP5, RENBP, RER1, RETREG2, REXO2, RFC5, RGS1, RGS20, RHEB, RHOC,
RHOQ, RHOT2, RIDA, RIGI, RING1, RIPK2, RMI1, RMI2, RMND1, RNASE1, RNASE7, RNASEH2B, RNF11, RNF115, RNF31, RNF4, RNF40, RNGTT, RNPS1, RO60, RPE, RPF2, RPL13A, RPL14, RPL15,
RPL23A, RPL27, RPL3, RPL36, RPL37A, RPL38, RPL7, RPL7A, RPL8, RPLP2, RPP14, RPP21, RPP25, RPP25L, RPS10, RPS12, RPS14, RPS15A, RPS19BP1, RPS25, RPS27A, RPS3, RPS3A, RPS6, RPS9,
RPTN, RRM2, RRP9, RSPH3, RSRP1, RSU1, RTP4, RUBCNL, RUMY1, RUMY2, RUNX3, RUSC2, RXYLT1, S100A1, S100A10, S100A11, S100A13, S100A2, S100A7, S100A7A, S100A8, S100A9, S100B, S1PR5, SAMD9L,
SAMM50, SAP18, SAR1A, SART3, SBNO2, SBSN, SCAMP2, SCAND1, SCD, SCIN, SCRN2, SDR16C5, SEC22B, SEC61G, SELENOS, SELENOT, SEPHS2, SEPTIN11, SEPTIN9, SERBP1, SERPINA12, SERPINA3, SERPINA5, SERPINB1, SERPINB13,
SERPINB8, SERPINE2, SERPINH1, SF1, SF3B3, SF3B4, SFSWAP, SFTPA2, SGK1, SGPL1, SH3BGRL3, SH3GLB1, SHQ1, SIL1, SIRPA, SIRPB1, SKP1, SLAIN1, SLAIN2, SLC19A1, SLC20A1, SLC23A1, SLC25A10, SLC25A15, SLC25A17,
SLC25A20, SLC25A22, SLC25A33, SLC25A35, SLC25A38, SLC25A44, SLC25A46, SLC29A3, SLC2A12, SLC2A8, SLC35B1, SLC35B4, SLC35D2, SLC35H1, SLC38A1, SLC39A7, SLC39A9, SLC41A2, SLC45A2, SLC48A1, SLC49A4, SLC52A2, SLC71A2, SLC7A8, SLC9A4,
SLFN11, SLURP1, SLURP2, SMIM30, SMU1, SNAI2, SNAPC1, SNAPC2, SNAPC3, SNRNP200, SNRNP48, SNX11, SNX3, SNX33, SNX4, SNX9, SOCS6, SOX10, SPARC, SPATA2, SPATA20, SPCS2, SPECC1, SPESP1, SPHK1,
SPINK5, SPINK6, SPINK9, SPIRE2, SPNS1, SPRR1A, SPRR1B, SPRR2B, SPRR2D, SPRR2E, SPRR2G, SPRR3, SPRY2, SQSTM1, SRBD1, SRC, SREBF2, SRI, SRMS, SRP19, SRP68, SRP9, SRSF5, SRSF7, SSR3,
SSX1, SSX2, SSX2B, SSX5, ST13, ST3GAL1, ST3GAL5, ST6GAL1, ST6GALNAC2, STARD13, STARD3, STARD7, STAU1, STEAP1, STIP1, STK24, STK35, STOML2, STUB1, STX19, STX4, STXBP1, STXBP6, STYX, STYXL1,
SUGCT, SULF2, SULT2B1, SUMO2, SURF1, SWAP70, SYAP1, SYNGR2, SYPL1, TACC3, TAF1A, TAF3, TAF7, TAMALIN, TAMM41, TAPBPL, TAX1BP1, TBC1D17, TBC1D20, TBC1D9B, TBX22, TCAF1, TCEA2, TCEAL6, TCEANC,
TCF19, TCF7, TCF7L2, TCHHL1, TCOF1, TDP2, TEAD2, TECR, TEDC2, TENT5A, TERF2IP, TEX264, TFAP2B, TFAP2C, TFDP2, TFIP11, TFPT, TGIF2-RAB5IF, TGM1, THADA, THAP10, THAP8, THNSL2, THOC7, THRSP,
TIGD5, TIMM9, TIMP2, TJAP1, TK1, TLNRD1, TMCC1, TMED3, TMED9, TMEM106B, TMEM106C, TMEM147, TMEM14C, TMEM161A, TMEM167B, TMEM171, TMEM185B, TMEM192, TMEM208, TMEM237, TMEM248, TMEM263, TMEM44, TMEM45A, TMEM69,
TMEM79, TMEM9, TMEM91, TMTC4, TMX3, TNFRSF14, TNFRSF6B, TNS1, TOMM34, TOMM40, TOMM40L, TOMM6, TOMM70, TOP3B, TOR1A, TP63, TP73, TPD52, TPM3, TPM4, TPRA1, TPST1, TPT1, TRA2B, TRAF1,
TRAFD1, TRAK2, TRAPPC14, TRAPPC5, TRAPPC9, TRIM16, TRIM26, TRIM28, TRIM32, TRIM44, TRIM63, TRMT2B, TRPM8, TRPV2, TSC22D3, TSC22D4, TSEN2, TSLIG3C, TSPAN14, TSPAN3, TSR2, TTC5, TTI2, TUBA1A, TUBA1B,
TUBA1C, TUBA3C, TUBA3D, TUBB2A, TUBB4B, TUBG1, TUSC3, TWF2, TWNK, TXNDC17, TXNRD2, TYMS, TYR, TYRO3, TYRP1, TYW2, U2AF2, UAP1L1, UBA2, UBAP2L, UBE2A, UBE2D1, UBE2M, UBE2O, UBE2Q1,
UBE2S, UBE2Z, UBE3A, UBE3B, UBXN1, UBXN4, UBXN6, UCN2, UFD1, UGDH, UGP2, UHMK1, UIMC1, ULBP2, UPP1, UQCC5, UQCRC2, UQCRQ, USB1, USP14, USP15, USP19, USP3, USP30, USP36,
USP39, USP48, USP54, UTP18, UVSSA, VANGL1, VARS2, VASP, VAT1, VAV3, VDAC1, VDAC3, VEGFC, VEPH1, VEZT, VIPAS39, VPS11, VPS25, VPS26C, VPS4A, VPS4B, VPS50, VPS54, VRK3, VSIG2,
WARS1, WDFY1, WDHD1, WDR12, WDR54, WDR5B, WDR77, WFDC5, WIPF1, WIPI1, WIPI2, WIZ, WWC2, XKR8, XPO6, XRCC6, YIPF3, YLPM1, YRDC, YTHDC1, YWHAB, YWHAH, YWHAQ, YWHAZ, YY1AP1,
ZBED3, ZBTB3, ZBTB7B, ZBTB8A, ZC3H14, ZC3H7A, ZC3H8, ZDHHC11, ZDHHC7, ZFAND5, ZFAT, ZFYVE21, ZNF180, ZNF200, ZNF211, ZNF266, ZNF274, ZNF280D, ZNF281, ZNF3, ZNF343, ZNF394, ZNF419, ZNF426, ZNF45,
ZNF48, ZNF485, ZNF503, ZNF513, ZNF561, ZNF577, ZNF598, ZNF608, ZNF609, ZNF610, ZNF622, ZNF638, ZNF644, ZNF655, ZNF668, ZNF684, ZNF697, ZNF703, ZNF705D, ZNF740, ZNF747, ZNF83, ZNF830, ZPR1, ZRANB2,
ZSCAN12, ZSCAN18, ZSWIM8, ZXDC, ZYX
